SGF73
Saccharomyces cerevisiae, YeastEnrichr library GO Biological Process 2018

Set type: genes annotated to a Gene Ontology biological process

Genes (24):
- RPS4B (40S ribosomal protein eS4 RPS4B)
- HBS1 (ribosome dissociation factor GTPase HBS1)
- HMT1 (protein-arginine omega-N methyltransferase HMT1)
- MRPL3 (mitochondrial 54S ribosomal protein mL44 MRPL3)
- NPL3 (mRNA-binding protein NPL3)
- PML1 (Pml1p)
- MFT1 (Mft1p)
- THO2 (Tho2p)
- HSP82 (Hsp90 family chaperone HSP82)
- MRPL11 (mitochondrial 54S ribosomal protein uL10m MRPL11)
- HPR1 (Hpr1p)
- SXM1 (Sxm1p)
- RPS0B (40S ribosomal protein uS2 RPS0B)
- GAT3 (Gat3p)
- NUP100 (FG-nucleoporin NUP100)
- MEX67 (Mex67p)
- GLE1 (nucleoporin GLE1)
- RPS4A (40S ribosomal protein eS4 RPS4A)
- BRE2 (Bre2p)
- SMX2 (mRNA splicing protein SMX2)
- GAT4 (Gat4p)
- THO1 (Tho1p)
- RPS0A (40S ribosomal protein uS2 RPS0A)
- ISA2 (Isa2p)
